# Nebulin family

Organism: Homo sapiens
Source: HGNC gene groups

References: PMID:20951588.

Members (4):
- LASP1 (LIM and SH3 protein 1)
- NEB (nebulin)
- NEBL (nebulette)
- NRAP (nebulin related anchoring protein)

Identifier: HGNC group 2240
